# flotillin complex (GO:0016600)

Organism: Mus musculus
Source: miEAA, GO Annotations indirect mature

microRNAs (21):
- mmu-miR-3064-5p
- mmu-miR-149-5p
- mmu-miR-129-1-3p
- mmu-miR-1896
- mmu-miR-15a-5p
- mmu-miR-34b-5p
- mmu-miR-5101
- mmu-miR-434-3p
- mmu-miR-185-5p
- mmu-miR-150-5p
- mmu-miR-680
- mmu-miR-124-3p
- mmu-miR-690
- mmu-miR-9-5p
- mmu-miR-200a-3p
- mmu-miR-340-5p
- mmu-miR-3085-3p
- mmu-miR-129-2-3p
- mmu-miR-324-3p
- mmu-miR-203-5p
- mmu-miR-124-5p
